Organism: Homo sapiens
Source: Harmonizome dataset CTD Gene-Chemical Interactions
Set type: chemical
Association: gene-chemical associations by manual literature curation
Measurement: association by literature curation

Genes (10):
CHRNA4, TLR4, CASP1, IL1R1, CHRNB2, IL1B, CXCL10, IL2, NLRP3, PYCARD

Set: Magnesium Hydroxide
Link: http://ctdbase.org/detail.go?type=chem&acc=D008276
